Organism: Bos taurus
Source: Gene Ontology annotations
Aspect: molecular function
Evidence codes: IBA biological aspect of ancestor; IEA electronic annotation

Genes annotated directly (2):
- ADH4 (alcohol dehydrogenase 4 (class II), pi polypeptide): enables, IBA
- ADH5 (alcohol dehydrogenase 5 (class III), chi polypeptide): enables, IEA; IBA

GO term: S-(hydroxymethyl)glutathione dehydrogenase [NAD(P)+] activity
Catalysis of the reaction: S-(hydroxymethyl)glutathione + NAD(P)+ = S-formylglutathione + NAD(P)H + H+.
Identifier: GO:0051903
Parent terms: is a oxidoreductase activity, acting on the CH-OH group of donors, NAD or NADP as acceptor
Child terms with annotated genes: S-(hydroxymethyl)glutathione dehydrogenase (NADP+) activity (1); S-(hydroxymethyl)glutathione dehydrogenase (NAD+) activity (1)
